chemical synaptic transmission, postsynaptic
Danio rerio, Gene Ontology annotations

The part of synaptic transmission occurring in the post-synapse: a signal transduction pathway consisting of neurotransmitter receptor activation and its effects on postsynaptic membrane potential and the ionic composition of the postsynaptic cytosol.

Identifier: GO:0099565
Synonyms: postsynaptic process involved in chemical synaptic transmission
Parent terms: is a cell surface receptor signaling pathway; is a nervous system process; part of chemical synaptic transmission
Child terms with annotated genes: excitatory postsynaptic potential (32); inhibitory postsynaptic potential (4)
Aspect: biological process
Evidence codes: IEA electronic annotation

Genes annotated directly: involved in, IEA (17):
chrna11, chrnb1l, chrna2b, chrna10a, chrna1, chrng, chrnb2, chrna4a, chrnb4, chrnb5b, chrna3, chrna8, chrnb5a, chrne, chrna9b, chrna10b, chrna9a

Further genes annotated to more specific terms (18):
insyn2aa, p2rx5, p2rx3a, glra4a, glra4b, npas4a, glrba, p2rx3b, p2rx8, grin2bb, glra3, grin2ca, pcdh19, p2rx4a, glra1, insyn1, grin2aa, insyn2ab
